# Noonan syndrome MAP2K1

Organism: Homo sapiens
Source: Enrichr library Rare Diseases AutoRIF ARCHS4 Predictions
Set type: genes associated with a disease
Resource: https://amp.pharm.mssm.edu/geneshot/

Genes (200):
ACIN1, ACTR2, ACTR3, ADAR, ADIPOR2, AFF4, AGFG1, AHCTF1, AHNAK, ANKRD52, ANO6, AP1G1, ARFGEF2, ARHGAP35, ARHGEF11, ARHGEF12, ASXL1, ASXL2, ATP11B, ATP13A3, ATXN1L, ATXN7L3, BACH1, BAZ2A, BIRC6,
BLTP1, BLTP2, BPNT2, BTBD1, CAB39, CANX, CDC42BPB, CDC50A, CHD4, CLTC, CMTR1, CNOT1, CPD, CUL3, DDX17, DENND5A, DIAPH1, DIP2B, DYNC1H1, EIF4B, EP300, ERBIN, ESYT2, FAM120A, FAM168A,
FAM168B, FUBP3, GATAD2A, GCN1, GNA13, GNB1, GPR107, GSK3B, HDLBP, HECTD1, HERC1, HIRA, HIVEP2, HNRNPL, HNRNPU, HNRNPUL1, HNRNPUL2, HTT, HUWE1, ICE1, IGF2R, IPO7, IQGAP1, ISY1-RAB43, KDM2A,
KDM3B, KDM5C, KDM7A, KHNYN, KIF13A, KIF5B, KLF13, KPNB1, LMNB1, LNPEP, MACF1, MAP4K4, MAPK1, MARF1, MBNL1, MCL1, MED13, MED13L, MGAT5, MPRIP, MSL1, MTPN, MYCBP2, MYH9, MYO9B,
NFAT5, NIN, NOP9, NOTCH2, NR2C2, NSD1, NUFIP2, NUP153, NUP205, NUP98, OGFRL1, OSBP, OSBPL8, OXSR1, PAFAH1B1, PANK3, PATL1, PBX2, PCNX1, PDS5A, PICALM, PIP5K1A, PPP3R1, PPP4R3A, PPTC7,
PRKDC, PRPF8, PTAR1, PTBP3, PTPN11, PURB, RAB35, RAD23B, RALGAPB, RANBP2, RAPGEF1, RC3H2, RCOR1, RIC1, RNF169, SEC16A, SFPQ, SLC12A6, SLK, SMCHD1, SMCR8, SMG1, SOS2, SP1, SP3,
SPCS3, SPTAN1, SPTBN1, SRRM2, SSH2, STK24, STRN, SUPT6H, TAOK1, TASOR2, TCF20, TGOLN2, TLN1, TM9SF3, TMEM131, TNKS2, TNPO1, TRAPPC10, TRIM25, TRIO, TRIP12, TRRAP, UBE3C, UBP1, UBQLN1,
UBR4, UBR5, UGGT1, UHMK1, UPF1, USP12, USP24, USP32, USP34, USP7, VPS13D, WAPL, WDFY3, WDR26, WDR82, WNK1, XPO1, XPO6, XPOT, ZC3H11A, ZDHHC20, ZDHHC5, ZFP91, ZNF592, ZNF664
